# TG(20:3n6/18:0/20:5(5Z,8Z,11Z,14Z,17Z))

Organism: Homo sapiens
Source: Harmonizome dataset HMDB Metabolites of Enzymes
Set type: metabolite
Association: protein-metabolite associations by manual literature curation
Measurement: association by literature curation

Genes (34):
- PLB1 (phospholipase B1)
- MOGAT1 (monoacylglycerol O-acyltransferase 1)
- LIPE (lipase E, hormone sensitive type)
- PNPLA4 (patatin like domain 4, phospholipase and triacylglycerol lipase)
- MGLL (monoglyceride lipase)
- CES1 (carboxylesterase 1)
- CPT1A (carnitine palmitoyltransferase 1A)
- MOGAT2 (monoacylglycerol O-acyltransferase 2)
- MTTP (microsomal triglyceride transfer protein)
- PNPLA3 (patatin like domain 3, 1-acylglycerol-3-phosphate O-acyltransferase)
- APOB (apolipoprotein B)
- LIPF (lipase F, gastric type)
- APOE (apolipoprotein E)
- P4HB (prolyl 4-hydroxylase subunit beta)
- DGAT1 (diacylglycerol O-acyltransferase 1)
- MOGAT3 (monoacylglycerol O-acyltransferase 3)
- PNLIPRP1 (pancreatic lipase related protein 1)
- CPT1B (carnitine palmitoyltransferase 1B)
- LIPA (lipase A, lysosomal acid type)
- APOA4 (apolipoprotein A4)
- CETP (cholesteryl ester transfer protein)
- CD36 (CD36 molecule (CD36 blood group))
- APOA1 (apolipoprotein A1)
- APOC3 (apolipoprotein C3)
- LIPC (lipase C, hepatic type)
- LIPG (lipase G, endothelial type)
- DGAT2 (diacylglycerol O-acyltransferase 2)
- LPL (lipoprotein lipase)
- PNLIPRP2 (pancreatic lipase related protein 2 (gene/pseudogene))
- PNLIP (pancreatic lipase)
- CEL (carboxyl ester lipase)
- SLC27A1 (solute carrier family 27 member 1)
- CPT2 (carnitine palmitoyltransferase 2)
- APOA5 (apolipoprotein A5)

Link: http://www.hmdb.ca/metabolites/HMDB53697
